Organism: Homo sapiens
Source: miEAA, miRPathDB Reactome mature

microRNAs (3):
hsa-let-7b-5p, hsa-miR-423-3p, hsa-miR-484

microRNA set: RNA Polymerase II Transcription Elongation
